Organism: Mus musculus
Source: Mouse Genome Informatics, Mammalian Phenotype annotations of single-gene genotypes

Genes whose perturbation gives this phenotype (8):
- Flnb (filamin, beta): Flnb<tm1Vshn>/Flnb<tm1Vshn> PMID:17510210
- Fgfr3 (fibroblast growth factor receptor 3): Fgfr3<tm3.1Llm>/Fgfr3<+> PMID:37345656
- Dnm3os (dynamin 3, opposite strand): Dnm3os<tm1Tkk>/Dnm3os<tm1Tkk> PMID:18985749
- Phex (phosphate regulating endopeptidase homolog, X-linked): Phex<Pug>/Y PMID:17710565
- Ppib (peptidylprolyl isomerase B): Ppib<Gt(RST139)Byg>/Ppib<Gt(RST139)Byg> PMID:24968150
- Fgf2 (fibroblast growth factor 2): Fgf2<tm2Doe>/Fgf2<tm2Doe> PMID:19056741
- Chsy1 (chondroitin sulfate synthase 1): Chsy1<tm1Lex>/Chsy1<tm1Lex>
- Il11 (interleukin 11): Il11<tm1Moto>/Il11<tm1Moto> PMID:36424386

Further genes annotated to more specific terms (5):
Aspa, Tshr, Twsg1, Zbtb40, Zmpste24

Phenotype: decreased bone mineral density of vertebrae
reduction in the quantitative measurement value of mineral content of bone in any of the bony segments of the spinal column
Identifier: MP:0021186
Synonyms: decreased vertebrae bone mineral density; reduced BMD of vertebrae
Parent terms: is a decreased bone mineral density; is a abnormal vertebrae morphology
Child terms with annotated genes: decreased bone mineral density of presacral vertebrae (4); decreased bone mineral density of caudal vertebrae (1)
